Gene list: negative regulation of DNA recombination (GO:0045910)
Species: Caenorhabditis elegans
Database: WormEnrichr library Coexpression Predicted GO Biological Process 2018
Set type: genes predicted for the term from their co-expression with genes already linked to it

Genes (200):
sun-1 athp-2 apr-1 sdha-2 mre-11 ocrl-1 imb-3 ufd-3 sart-3 hpr-17 rcor-1 crml-1 ZK973.1 T16G12.6 hop-1 efa-6 gon-14 smg-3 sel-5 rod-1 rpn-1 kca-1 rga-3 ifet-1 czw-1
parg-1 sqv-5 C17G10.1 eri-1 ntl-2.2 ect-2 ints-2 egg-5 aap-1 usp28 gpa-16 him-1 xpc-1 pash-1 glh-2 gld-3 rnp-8 gon-4 plk-1 vha-7 npp-9 pold-1 R05D3.12 cdc-48.1 hcp-2
gld-1 F25G6.9 mex-1 cpg-1 pole-1 met-2 uba-2 kin-18 msh-5 elpc-1 tat-3 gly-14 Y57A10A.31 F52C6.3 nos-1 dna-2 vps-16 cgh-1 let-99 npp-21 zwl-1 cku-70 cep-1 hira-1 tra-2
npp-3 mlst-8 him-6 T05H10.1 egl-45 rict-1 mel-28 atl-1 ima-2 snpc-1.2 ego-1 natc-1 gla-3 apc-1 clk-2 nfx-1 top-3A cyp-31A3 ima-1 such-1 trr-1 drp-1 gfat-2 vps-18 cyp-31A2
cpb-3 ubr-5 ptr-2 chl-1 ints-1 ced-3 htp-3 npp-15 hpo-9 polq-1 cye-1 psme-4 isw-1 ani-2 puf-5 apc-17 tim-1 scc-1 rde-1 elli-1 him-3 puf-8 him-17 sep-1 tbcd-1
msh-2 cin-4 icp-1 drh-3 xpf-1 gro-1 hcp-1 mut-7 rme-2 par-4 aka-1 F26F2.7 pms-2 hcp-4 wago-4 aspm-1 wrn-1 klp-19 acly-2 sinh-1 glp-1 puf-3 wee-1.3 spd-2 tbc-2
orc-1 npp-14 srgp-1 tpp-2 mus-101 ulp-1 immt-2 cec-10 par-3 coh-4 hrde-1 hsr-9 marc-3 prg-1 dog-1 spd-5 smgl-2 npp-6 sin-3 smc-4 usip-1 zyg-9 msh-6 mut-14 rrf-3
klp-18 rtel-1 pgap-1 plk-2 rpn-2 lem-3 F44E7.4 egg-4 npp-10 K12D12.5 uba-1 catp-6 mrp-7 dhc-1 prde-1 mrp-4 scc-2 zif-1 nmy-2 rad-50 tbck-1 lex-1 coh-3 let-363 gex-3
